# epidermis development (GO:0008544)

Organism: Rattus norvegicus
Source: miEAA, GO Annotations indirect mature

microRNAs (9):
- rno-miR-135a-5p
- rno-miR-146a-5p
- rno-miR-146b-5p
- rno-miR-27a-3p
- rno-miR-320-3p
- rno-miR-34a-3p
- rno-miR-34a-5p
- rno-miR-378a-3p
- rno-miR-499-5p
